microRNA set: positive regulation of ossification (GO:0045778)
Species: Rattus norvegicus
Database: miEAA, GO Annotations indirect mature

microRNAs (5):
rno-miR-200a-3p, rno-miR-27a-3p, rno-miR-494-3p, rno-miR-503-5p, rno-miR-99a-5p
